Organism: Rattus norvegicus
Source: Rat Genome Database disease ontology annotations
Evidence codes: ISO sequence orthology; ISS sequence or structural similarity

Genes annotated directly (3):
- Scn1a (sodium voltage-gated channel alpha subunit 1): ISO from ClinVar PMID:18621678
- Cacna1a (calcium voltage-gated channel subunit alpha1 A): ISO from ClinVar PMID:10024348; ISS from MouseDO
- Atp1a2 (ATPase Na+/K+ transporting subunit alpha 2): ISO from ClinVar PMID:11439943

Further genes annotated to more specific terms (1):
- Wdr45 (WD repeat domain 45)

Disease: familial hemiplegic migraine
A migraine with aura that is characterized by temporary numbness or weakness, often affecting one side of the body (hemiparesis). Additional features of an aura can include difficulty with speech, confusion, and drowsiness.
Identifier: DOID:0060178
Synonyms: familial hemiplegic migraines
Parent terms: is a migraine with aura
Child terms with annotated genes: familial hemiplegic migraine 1 (2); familial hemiplegic migraine 2 (1); familial hemiplegic migraine 3 (1)
